Organism: Macaca mulatta
Source: Gene Ontology annotations
Aspect: biological process
Evidence codes: IBA biological aspect of ancestor; IEA electronic annotation

Genes annotated directly (1):
- MBOAT2 (membrane bound O-acyltransferase domain containing 2): involved in, IBA; IEA

Genes annotated directly: involved in, IEA (9):
- LPCAT1 (lysophosphatidylcholine acyltransferase 1)
- LOC718510
- LPCAT3 (lysophosphatidylcholine acyltransferase 3)
- PLA2G2F (phospholipase A2 group IIF)
- MBOAT7 (membrane bound O-acyltransferase domain containing 7)
- PLA2G4A (phospholipase A2 group IVA)
- NR1H3 (nuclear receptor subfamily 1 group H member 3)
- LPCAT2 (lysophosphatidylcholine acyltransferase 2)
- LPCAT4 (lysophosphatidylcholine acyltransferase 4)

GO term: phosphatidylcholine acyl-chain remodeling
Remodeling the acyl chains of phosphatidylcholine, through sequential deacylation and re-acylation reactions, to generate phosphatidylcholine containing different types of fatty acid acyl chains.
Identifier: GO:0036151
Synonyms: phosphatidylcholine acyl-chain remodelling
Parent terms: is a phosphatidylcholine metabolic process
